# Endometrioid Ovarian Carcinoma

Organism: Homo sapiens
Source: Enrichr library Elsevier Pathway Collection
Set type: genes taking part in a curated pathway
Resource: http://www.transgene.ru/disease-pathways/

Genes (76):
- BCL2 (BCL2 apoptosis regulator)
- TP53 (tumor protein p53)
- SOS1 (SOS Ras/Rac guanine nucleotide exchange factor 1)
- LEF1 (lymphoid enhancer binding factor 1)
- MAP2K2 (mitogen-activated protein kinase kinase 2)
- LPAR2 (lysophosphatidic acid receptor 2)
- SMARCC2 (SWI/SNF related BAF chromatin remodeling complex subunit C2)
- ARID1A (AT-rich interaction domain 1A)
- ERBB2 (erb-b2 receptor tyrosine kinase 2)
- PIK3CA (phosphatidylinositol-4,5-bisphosphate 3-kinase catalytic subunit alpha)
- CASP9 (caspase 9)
- PIK3R1 (phosphoinositide-3-kinase regulatory subunit 1)
- APAF1 (apoptotic peptidase activating factor 1)
- SMARCD3 (SWI/SNF related BAF chromatin remodeling complex subunit D3)
- ARID1B (AT-rich interaction domain 1B)
- MAPK9 (mitogen-activated protein kinase 9)
- NCOA3 (nuclear receptor coactivator 3)
- SMARCD2 (SWI/SNF related BAF chromatin remodeling complex subunit D2)
- MAP2K3 (mitogen-activated protein kinase kinase 3)
- SMARCC1 (SWI/SNF related BAF chromatin remodeling complex subunit C1)
- KRAS (KRas proto-oncogene, GTPase)
- MDM2 (MDM2 proto-oncogene)
- ACTL6B (actin like 6B)
- CYCS (cytochrome c, somatic)
- HRAS (HRas proto-oncogene, GTPase)
- NRG1 (neuregulin 1)
- BAD (BCL2 associated agonist of cell death)
- MAPK8 (mitogen-activated protein kinase 8)
- FOXO3 (forkhead box O3)
- STAT5A (signal transducer and activator of transcription 5A)
- CTNNB1 (catenin beta 1)
- JUN (Jun proto-oncogene, AP-1 transcription factor subunit)
- MTOR (mechanistic target of rapamycin kinase)
- NCOA1 (nuclear receptor coactivator 1)
- JAK1 (Janus kinase 1)
- EP300 (EP300 lysine acetyltransferase)
- LPAR3 (lysophosphatidic acid receptor 3)
- BAX (BCL2 associated X, apoptosis regulator)
- MAP2K4 (mitogen-activated protein kinase kinase 4)
- TCF4 (transcription factor 4)
- FOS (Fos proto-oncogene, AP-1 transcription factor subunit)
- CREBBP (CREB binding lysine acetyltransferase)
- AKT1 (AKT serine/threonine kinase 1)
- CREB1 (cAMP responsive element binding protein 1)
- SMARCA4 (SWI/SNF related BAF chromatin remodeling complex subunit ATPase 4)
- MAP2K1 (mitogen-activated protein kinase kinase 1)
- EGF (epidermal growth factor)
- SMARCD1 (SWI/SNF related BAF chromatin remodeling complex subunit D1)
- MYC (MYC proto-oncogene, bHLH transcription factor)
- CDC20 (cell division cycle 20)
- ACTB (actin beta)
- SHC1 (SHC adaptor protein 1)
- ACTL6A (actin like 6A)
- PDPK1 (3-phosphoinositide dependent protein kinase 1)
- FBXO5 (F-box protein 5)
- BCL2L1 (BCL2 like 1)
- EGFR (epidermal growth factor receptor)
- SRC (SRC proto-oncogene, non-receptor tyrosine kinase)
- ESR1 (estrogen receptor 1)
- MAPK1 (mitogen-activated protein kinase 1)
- MAPK10 (mitogen-activated protein kinase 10)
- JAK2 (Janus kinase 2)
- BRAF (B-Raf proto-oncogene, serine/threonine kinase)
- PTEN (phosphatase and tensin homolog)
- HBEGF (heparin binding EGF like growth factor)
- ERBB3 (erb-b2 receptor tyrosine kinase 3)
- GSK3B (glycogen synthase kinase 3 beta)
- STAT3 (signal transducer and activator of transcription 3)
- FOXO1 (forkhead box O1)
- CASP3 (caspase 3)
- TGFA (transforming growth factor alpha)
- GRB2 (growth factor receptor bound protein 2)
- SMARCB1 (SWI/SNF related BAF chromatin remodeling complex subunit B1)
- MAP3K5 (mitogen-activated protein kinase kinase kinase 5)
- ERBB4 (erb-b2 receptor tyrosine kinase 4)
- MAPK3 (mitogen-activated protein kinase 3)
